Horsepox virus HSPV191
Homo sapiens, Enrichr library Virus-Host PPI P-HIPSTer 2020

Set type: human proteins that interact, or are predicted to interact, with a virus or viral protein
Resource: http://phipster.org/

Genes (12):
GRB2, SFN, SKP1, YWHAQ, SRC, YWHAZ, YWHAG, YWHAB, YWHAE, YWHAH, STAT3, STAT1
